# 3-galactosyl-N-acetylglucosaminide 4-alpha-L-fucosyltransferase activity

Organism: Sus scrofa
Source: Gene Ontology annotations
Aspect: molecular function
Evidence codes: IEA electronic annotation

Catalysis of the reaction: GDP-L-fucose + beta-D-galactosyl-(1,3)-N-acetyl-D-glucosaminyl-R = GDP + beta-D-galactosyl-(1,3)-[alpha-L-fucosyl-(1,4)]-N-acetyl-D-glucosaminyl-R.

Genes annotated directly (1):
- LOC100513844 (3-galactosyl-N-acetylglucosaminide 4-alpha-L-fucosyltransferase FUT3): enables, IEA

Identifier: GO:0017060
Parent terms: is a fucosyltransferase activity
